Organism: Homo sapiens
Source: Gene Ontology annotations
Aspect: biological process
Evidence codes: IC inferred by curator; IDA direct assay; IEA electronic annotation; IMP mutant phenotype; ISS sequence or structural similarity; TAS traceable author statement

Genes annotated directly (13):
- RGS2 (regulator of G protein signaling 2): involved in, ISS; IEA
- ATP1B1 (ATPase Na+/K+ transporting subunit beta 1): involved in, ISS; IEA
- ATP1A2 (ATPase Na+/K+ transporting subunit alpha 2): involved in, TAS PMID:23224879
- SLC8A1 (solute carrier family 8 member A1): involved in, IC PMID:19481548; TAS PMID:23224879
- PLN (phospholamban): involved in, TAS PMID:22679139
- ATP2A2 (ATPase sarcoplasmic/endoplasmic reticulum Ca2+ transporting 2): involved in, IDA PMID:10587333
- KCNJ2 (potassium inwardly rectifying channel subfamily J member 2): involved in, IMP PMID:11371347
- P2RX4 (purinergic receptor P2X 4): involved in, IMP PMID:11606481; IMP PMID:15130891
- CAMK2D (calcium/calmodulin dependent protein kinase II delta): involved in, ISS (occurs in cardiac ventricle) PMID:12676814
- GSN (gelsolin): involved in, IEA; ISS PMID:30568254
- ATP1A1 (ATPase Na+/K+ transporting subunit alpha 1): involved in, TAS PMID:23224879
- GSTM2 (glutathione S-transferase mu 2): involved in, TAS PMID:21323602
- PIK3CA (phosphatidylinositol-4,5-bisphosphate 3-kinase catalytic subunit alpha): involved in, ISS; IEA

GO term: relaxation of cardiac muscle
The process in which the extent of cardiac muscle contraction is reduced.
Identifier: GO:0055119
Parent terms: is a relaxation of muscle
